Gene group: Major spliceosome
Species: Homo sapiens
Database: HGNC gene groups
Description: A spliceosome is a large and complex molecular machine found primarily within the splicing speckles of the cell nucleus of eukaryotic cells. The spliceosome is assembled from snRNAs and protein complexes. The spliceosome removes introns from a transcribed pre-mRNA, a type of primary transcript. This process is generally referred to as splicing.
Identifier: HGNC group 1518
Child terms with annotated genes: Spliceosomal A complex (44); Spliceosomal B complex (85); Spliceosomal Bact complex (56); Spliceosomal C complex (79); Spliceosomal P complex (76); Spliceosomal E complex (16)

Spliceosomal A complex (44):
- SNRPB (small nuclear ribonucleoprotein polypeptides B and B1)
- SF3A3 (splicing factor 3a subunit 3)
- CHERP (calcium homeostasis endoplasmic reticulum protein)
- SNRPD3 (small nuclear ribonucleoprotein D3 polypeptide)
- SNRPA (small nuclear ribonucleoprotein polypeptide A)
- SF3B5 (splicing factor 3b subunit 5)
- SNRPF (small nuclear ribonucleoprotein polypeptide F)
- SNRPN (small nuclear ribonucleoprotein polypeptide N)
- SUGP1 (SURP and G-patch domain containing 1)
- SMNDC1 (survival motor neuron domain containing 1)
- RBM5 (RNA binding motif protein 5)
- HNRNPA1 (heterogeneous nuclear ribonucleoprotein A1)
- HNRNPAB (heterogeneous nuclear ribonucleoprotein A/B)
- RNU1-1 (RNA, U1 small nuclear 1)
- SNRPD2 (small nuclear ribonucleoprotein D2 polypeptide)
- PRPF40A (pre-mRNA processing factor 40A)
- DDX46 (DEAD-box helicase 46)
- U2AF2 (U2 small nuclear RNA auxiliary factor 2)
- SNRPA1 (small nuclear ribonucleoprotein polypeptide A')
- U2AF1 (U2 small nuclear RNA auxiliary factor 1)
- RBM10 (RNA binding motif protein 10)
- PHF5A (PHD finger protein 5A)
- PUF60 (poly(U) binding splicing factor 60)
- SNRPG (small nuclear ribonucleoprotein polypeptide G)
- SF3B2 (splicing factor 3b subunit 2)
- SF1 (splicing factor 1)
- SNRPE (small nuclear ribonucleoprotein polypeptide E)
- SNRPC (small nuclear ribonucleoprotein polypeptide C)
- RBM25 (RNA binding motif protein 25)
- THRAP3 (thyroid hormone receptor associated protein 3)
- SF3B4 (splicing factor 3b subunit 4)
- SF3A1 (splicing factor 3a subunit 1)
- SNRPD1 (small nuclear ribonucleoprotein D1 polypeptide)
- SF3B3 (splicing factor 3b subunit 3)
- SNRNP70 (small nuclear ribonucleoprotein U1 subunit 70)
- SNRPB2 (small nuclear ribonucleoprotein polypeptide B2)
- DHX15 (DEAH-box helicase 15)
- SF3B6 (splicing factor 3b subunit 6)
- SF3A2 (splicing factor 3a subunit 2)
- U2SURP (U2 snRNP associated SURP domain containing)
- SF3B1 (splicing factor 3b subunit 1)
- RBM17 (RNA binding motif protein 17)
- CCAR1 (cell division cycle and apoptosis regulator 1)
- RNU2-1 (RNA, U2 small nuclear 1)

Spliceosomal B complex (85):
AQR, BCAS2, BUD31, CD2BP2, CDC5L, CRNKL1, CTNNBL1, CWC15, DDX23, DHX15, EFTUD2, IK, ISY1, LSM1, LSM10, LSM11, LSM12, LSM14A, LSM14B, LSM2, LSM3, LSM4, LSM5, LSM6, LSM7,
LSM8, MFAP1, NAA38, PHF5A, PLRG1, PPIE, PPIH, PPIL1, PQBP1, PRPF19, PRPF3, PRPF31, PRPF38A, PRPF4, PRPF6, PRPF8, RBM22, RBM42, RNU1-1, RNU2-1, RNU4-1, RNU5A-1, RNU6-1, SART1, SF3A1,
SF3A2, SF3A3, SF3B1, SF3B2, SF3B3, SF3B4, SF3B5, SF3B6, SMU1, SNRNP200, SNRNP27, SNRNP40, SNRNP70, SNRPA, SNRPA1, SNRPB, SNRPB2, SNRPC, SNRPD1, SNRPD2, SNRPD3, SNRPE, SNRPF, SNRPG, SNRPN,
SNU13, SNW1, TFIP11, TSSC4, TXNL4A, USP39, WBP11, WBP4, XAB2, ZMAT2

Spliceosomal Bact complex (56):
AQR, BCAS2, BUD31, CCDC12, CDC40, CDC5L, CRNKL1, CTNNBL1, CWC15, CWC22, CWC25, CWC27, DHX16, EFTUD2, EIF4A3, GPATCH1, GPKOW, ISY1, PHF5A, PLRG1, PPIE, PPIL1, PPIL2, PRCC, PRPF19,
PRPF8, RBM22, RNF113A, RNU2-1, RNU5A-1, RNU6-1, SAP18, SF3A1, SF3A2, SF3A3, SF3B1, SF3B2, SF3B3, SF3B4, SF3B5, SF3B6, SNRNP200, SNRNP40, SNRPA1, SNRPB, SNRPB2, SNRPD1, SNRPD2, SNRPD3, SNRPE,
SNRPF, SNRPG, SNRPN, SNW1, XAB2, ZNF830

Spliceosomal C complex (79):
- AQR (aquarius intron-binding spliceosomal factor)
- BCAS2 (BCAS2 pre-mRNA processing factor)
- BUD31 (BUD31 spliceosome associated protein)
- CACTIN (cactin, spliceosome C complex subunit)
- CASC3 (CASC3 exon junction complex subunit)
- CCDC12 (coiled-coil domain containing 12)
- CDC40 (cell division cycle 40)
- CDC5L (cell division cycle 5 like)
- CDK10 (cyclin dependent kinase 10)
- CRNKL1 (crooked neck pre-mRNA splicing factor 1)
- CTNNBL1 (catenin beta like 1)
- CWC15 (CWC15 spliceosome associated protein)
- CWC22 (CWC22 spliceosome associated protein)
- CWC27 (CWC27 spliceosome associated cyclophilin)
- DDX41 (DEAD-box helicase 41)
- DHX16 (DEAH-box helicase 16)
- DHX35 (DEAH-box helicase 35)
- DHX8 (DEAH-box helicase 8)
- EFTUD2 (elongation factor Tu GTP binding domain containing 2)
- EIF4A3 (eukaryotic translation initiation factor 4A3)
- FAM32A (family with sequence similarity 32 member A)
- FAM50A (family with sequence similarity 50 member A)
- FRA10AC1 (FRA10A associated CGG repeat 1)
- GPATCH1 (G-patch domain containing 1)
- GPKOW (G-patch domain and KOW motifs)
- HNRNPC (heterogeneous nuclear ribonucleoprotein C)
- HSPA8 (heat shock protein family A (Hsp70) member 8)
- ISY1 (ISY1 spliceosome associated protein)
- LENG1 (leukocyte receptor cluster member 1)
- MAGOH (mago homolog, exon junction complex subunit)
- MAGOHB (mago homolog B, exon junction complex subunit)
- NOSIP (nitric oxide synthase interacting protein)
- PHF5A (PHD finger protein 5A)
- PLRG1 (pleiotropic regulator 1)
- PPIE (peptidylprolyl isomerase E)
- PPIG (peptidylprolyl isomerase G)
- PPIL1 (peptidylprolyl isomerase like 1)
- PPIL3 (peptidylprolyl isomerase like 3)
- PPWD1 (peptidylprolyl isomerase domain and WD repeat containing 1)
- PRPF18 (pre-mRNA processing factor 18)
- PRPF19 (pre-mRNA processing factor 19)
- PRPF8 (pre-mRNA processing factor 8)
- RBM22 (RNA binding motif protein 22)
- RBM8A (RNA binding motif protein 8A)
- RNF113A (ring finger protein 113A)
- RNU2-1 (RNA, U2 small nuclear 1)
- RNU5A-1 (RNA, U5A small nuclear 1)
- RNU6-1 (RNA, U6 small nuclear 1)
- SAP18 (Sin3A associated protein 18)
- SDE2 (spliceosome associated SDE2)
- SF3A1 (splicing factor 3a subunit 1)
- SF3A2 (splicing factor 3a subunit 2)
- SF3A3 (splicing factor 3a subunit 3)
- SF3B1 (splicing factor 3b subunit 1)
- SF3B2 (splicing factor 3b subunit 2)
- SF3B3 (splicing factor 3b subunit 3)
- SF3B4 (splicing factor 3b subunit 4)
- SF3B5 (splicing factor 3b subunit 5)
- SF3B6 (splicing factor 3b subunit 6)
- SLU7 (spliceosome associated SLU7)
- SNRNP200 (small nuclear ribonucleoprotein U5 subunit 200)
- SNRNP40 (small nuclear ribonucleoprotein U5 subunit 40)
- SNRPA1 (small nuclear ribonucleoprotein polypeptide A')
- SNRPB (small nuclear ribonucleoprotein polypeptides B and B1)
- SNRPB2 (small nuclear ribonucleoprotein polypeptide B2)
- SNRPD1 (small nuclear ribonucleoprotein D1 polypeptide)
- SNRPD2 (small nuclear ribonucleoprotein D2 polypeptide)
- SNRPD3 (small nuclear ribonucleoprotein D3 polypeptide)
- SNRPE (small nuclear ribonucleoprotein polypeptide E)
- SNRPF (small nuclear ribonucleoprotein polypeptide F)
- SNRPG (small nuclear ribonucleoprotein polypeptide G)
- SNRPN (small nuclear ribonucleoprotein polypeptide N)
- SNW1 (SNW domain containing 1)
- SRRM2 (serine/arginine repetitive matrix 2)
- STEEP1 (STING1 ER exit protein 1)
- SYF2 (SYF2 pre-mRNA splicing factor)
- WDR83 (WD repeat domain 83)
- XAB2 (XPA binding protein 2)
- ZNF830 (zinc finger protein 830)

Spliceosomal P complex (76):
NOSIP, PPIL1, PPIL3, STEEP1, SF3A1, RBM8A, CDC5L, EIF4A3, DHX16, SYF2, SNRPB, HSPA8, SNRPF, AQR, SNRNP200, FAM50A, PPWD1, HNRNPC, ISY1, PRPF8, SDE2, CDK10, SF3B6, SNRPB2, SF3B5,
SNRPA1, LENG1, C9orf78, BUD31, SNRNP40, RBM22, CWC27, BCAS2, EFTUD2, SLU7, BUD13, CRNKL1, PLRG1, CACTIN, CDC40, RNU6-1, DHX8, WDR83, SNW1, CTNNBL1, SNRPD2, ZNF830, SNIP1, MAGOH, SNRPN,
SF3B2, SF3B4, ESS2, CWC22, SF3A3, XAB2, SNRPE, GPKOW, RNU2-1, SF3B3, CWC15, SNRPD3, PRPF19, DDX41, RNF113A, SRRM2, PHF5A, FAM32A, SNRPD1, SF3A2, SF3B1, SNRPG, RNU5A-1, PPIG, PPIE,
CCDC12

Spliceosomal E complex (16):
SNRPN, SNRPD2, SNRPG, SNRPC, RNU1-1, SF1, SNRPB, SNRPA, U2AF1, SNRPD1, SNRPD3, DDX39B, SNRPF, U2AF2, SNRPE, SNRNP70
